Organism: Candidozyma auris
Source: Gene Ontology annotations
Aspect: biological process
Evidence codes: IEA electronic annotation

Genes annotated directly: acts upstream of or within, IEA (11):
B9J08_000394, B9J08_001474, B9J08_001667, B9J08_001692, B9J08_001693, B9J08_002225, B9J08_003155, B9J08_003467, B9J08_005013, B9J08_005462, B9J08_005515

GO term: mitotic DNA replication initiation
Any DNA replication initiation involved in mitotic cell cycle DNA replication.
Identifier: GO:1902975
Synonyms: DNA replication initiation involved in mitotic cell cycle DNA replication
Parent terms: is a nuclear cell cycle DNA replication initiation; is a mitotic cell cycle process; part of mitotic DNA replication
